# Onycholysis (HP:0001806)

Organism: Homo sapiens
Source: Enrichr library Human Phenotype Ontology
Set type: genes associated with a phenotype
Resource: http://www.human-phenotype-ontology.org/

Genes (9):
- CDSN (corneodesmosin)
- FZD6 (frizzled class receptor 6)
- GJB6 (gap junction protein beta 6)
- KRT85 (keratin 85)
- LAMA3 (laminin subunit alpha 3)
- LAMB3 (laminin subunit beta 3)
- LAMC2 (laminin subunit gamma 2)
- UROD (uroporphyrinogen decarboxylase)
- WNT10A (Wnt family member 10A)
